Organism: Canis lupus familiaris
Source: Gene Ontology annotations
Aspect: biological process
Evidence codes: IBA biological aspect of ancestor; IEA electronic annotation

Genes annotated directly (3):
- LIG1 (DNA ligase 1): involved in, IBA; IEA
- LIG3 (DNA ligase 3): involved in, IBA; IEA
- POLA1 (DNA polymerase alpha 1, catalytic subunit): involved in, IBA; IEA

Further genes annotated to more specific terms (1):
DNA2

GO term: lagging strand elongation
The process in which an existing DNA strand is extended in a net 3' to 5' direction by activities including the addition of nucleotides to the 3' end of the strand, complementary to an existing template, as part of DNA replication. Lagging strand DNA elongation proceeds by discontinuous synthesis of short stretches of DNA, known as Okazaki fragments, from RNA primers; these fragments are then joined by DNA ligase. Although each segment of nascent DNA is synthesized in the 5' to 3' direction, the overall direction of lagging strand synthesis is 3' to 5', mirroring the progress of the replication fork.
Identifier: GO:0006273
Parent terms: is a DNA strand elongation involved in DNA replication
Child terms with annotated genes: DNA replication, Okazaki fragment processing (2)
